proline racemase activity
Homo sapiens, Gene Ontology annotations

Catalysis of the reaction: L-proline = D-proline.

Identifier: GO:0018112
Parent terms: is a amino-acid racemase activity
Aspect: molecular function
Evidence codes: IDA direct assay

Shown not to apply (1):
- L3HYPDH (trans-L-3-hydroxyproline dehydratase): enables, IDA PMID:22528483
